Gene set: ppt2
Species: Homo sapiens
Database: Harmonizome dataset GeneRIF Biological Term Annotations
Description: palmitoyl-protein thioesterase 2. This gene encodes a member of the palmitoyl-protein thioesterase family. The encoded glycosylated lysosomal protein has palmitoyl-CoA hydrolase activity in vitro, but does not hydrolyze palmitate from cysteine residues in proteins. Alternative splicing results in multiple transcript variants. Read-through transcription also exists between this gene and the downstream EGFL8 (EGF-like-domain, multiple 8) gene. [provided by RefSeq, Feb 2011] (NCBI Entrez Gene Database, 9374)
Set type: biological term
Association: gene-biological term associations from literature-supported statements describing functions of genes
Measurement: association by literature curation

Genes (2):
- PPT2 (palmitoyl-protein thioesterase 2)
- PPT1 (palmitoyl-protein thioesterase 1)
